Botrytis cinerea: curated Gene Ontology annotations
Source: UniProt-GOA
Evidence codes: EXP inferred from experiment; IDA direct assay; IMP mutant phenotype; ISS sequence or structural similarity; TAS traceable author statement

cytoplasm (cellular component, GO:0005737)
- atg1 (Serine/threonine-protein kinase ATG1): located in, ISS
- sod1 (Superoxide dismutase [Cu-Zn]): located in, ISS

extracellular region (cellular component, GO:0005576)
- cutA (Cutinase): located in, ISS
- lcc3 (Laccase-3): located in, ISS
- lcc2 (Laccase-2): located in, ISS
- lcc1 (Laccase-1): located in, ISS

peroxisomal matrix (cellular component, GO:0005782)
- catA (Catalase A): located in, ISS

phagophore assembly site membrane (cellular component, GO:0034045)
- atg1: located in, ISS

abscisic acid biosynthetic process (biological process, GO:0009688)
- aba1 (Cytochrome P450 monooxygenase aba1): involved in, IMP PMID:15240257
- aba3 (Alpha-ionylideneethane synthase aba3): involved in, IDA PMID:30226766
- aba2 (Cytochrome P450 monooxygenase abl2): involved in, IMP PMID:16820452
- aba4 (Short-chain dehydrogenase/reductase aba4): involved in, IMP PMID:16820452

effector-mediated activation of host programmed cell death by symbiont (biological process, GO:0034055)
- BcPGA2 (Endo-polygalacturonase 1): involved in, EXP PMID:24259685
- pg4 (Endo-polygalacturonase 1): involved in, EXP PMID:24259685
- pg3 (Endo-polygalacturonase 1): involved in, EXP PMID:24259685
- BcPGA1 (Endo-polygalacturonase 1): involved in, EXP PMID:12795381

farnesyl diphosphate metabolic process (biological process, GO:0045338)
- BOT2 (Presilphiperfolan-8-beta-ol synthase): involved in, IDA PMID:19476353; involved in, IDA PMID:19035644

pectin catabolic process (biological process, GO:0045490)
- pg3: involved in, TAS PMID:24259685

rhamnose biosynthetic process (biological process, GO:0019300)
- F8U972 (Bifunctional UDP-4-keto-6-deoxyglucose-3,5-epimerase/-4-reductase): involved in, IDA PMID:22102281
- UG46DH (UDP-D-glucose 4,6-dehydratase): involved in, IDA PMID:22102281

sesquiterpene biosynthetic process (biological process, GO:0051762)
- BOT2: involved in, IDA PMID:19476353; involved in, IDA PMID:19035644

ABC-type transporter activity (molecular function, GO:0140359)
- atrB (ABC transporter domain-containing protein): enables, TAS PMID:11310744; enables, TAS PMID:20019793

ATP hydrolysis activity (molecular function, GO:0016887)
- actA (Actin): enables, ISS

GTPase activity (molecular function, GO:0003924)
- ras1 (Ras-like protein): enables, ISS

UDP-4-keto-6-deoxy-glucose-3,5-epimerase activity (molecular function, GO:0010489)
- F8U972: enables, IDA PMID:22102281

UDP-4-keto-rhamnose-4-keto-reductase activity (molecular function, GO:0010490)
- F8U972: enables, IDA PMID:22102281

UDP-glucose 4,6-dehydratase activity (molecular function, GO:0050377)
- UG46DH: enables, IDA PMID:22102281

cutinase activity (molecular function, GO:0050525)
- cutA: enables, IMP PMID:9002270; enables, ISS

hydroquinone:oxygen oxidoreductase activity (molecular function, GO:0052716)
- lcc3: enables, ISS
- lcc2: enables, ISS
- lcc1: enables, ISS

magnesium ion binding (molecular function, GO:0000287)
- BOT2: enables, IDA PMID:19476353

polygalacturonase activity (molecular function, GO:0004650)
- BcPGA2: enables, TAS PMID:17427809
- pg3: enables, TAS PMID:24259685
- BcPGA1: enables, IDA PMID:12795381; enables, TAS PMID:17427809

protein serine kinase activity (molecular function, GO:0106310)
- atg1: enables, ISS

sesquiterpene synthase activity (molecular function, GO:0010334)
- BOT2: enables, IDA PMID:19476353; enables, IDA PMID:19035644

superoxide dismutase activity (molecular function, GO:0004784)
- sod1: enables, ISS
